Organism: Homo sapiens
Source: GenCC gene-disease validity submissions

Genes (1):
- RPL27 (ribosomal protein L27): moderate (autosomal dominant, Ambry Genetics); limited (unknown, Labcorp Genetics (formerly Invitae)) PMID:25424902; limited (autosomal dominant, PanelApp Australia) PMID:25424902; limited (autosomal dominant, ClinGen) PMID:25424902 PMID:30503522

Disease: Diamond-Blackfan anemia 16
Identifier: MONDO:0044309
